orofaciodigital syndrome XVIII
Rattus norvegicus, Rat Genome Database disease ontology annotations

An orofaciodigital syndrome that is characterized by short stature, brachymesophalangy, pre- and postaxial polysyndactyly, and stocky femoral necks, as well as oral anomalies and dysmorphic facial features that has material basis in homozygous mutation in the IFT57 gene on chromosome 3q13.

Identifier: DOID:0060961
Synonyms: IFT57-related condition; OFD18; OFDS XVIII; Oral-facial-digital syndrome type 18; Oral-facial-digital syndrome, type XVIII; Oral-facial-digital syndrome with short stature and brachymesophalangy
Parent terms: is a autosomal recessive disease; is a orofaciodigital syndrome
Evidence codes: ISO sequence orthology

Genes annotated directly (1):
- Ift57 (intraflagellar transport 57): ISO from OMIM; ISO from ClinVar PMID:25741868
